# DG(20:0/0:0/22:5n3)

Organism: Homo sapiens
Source: Harmonizome dataset HMDB Metabolites of Enzymes
Set type: metabolite
Association: protein-metabolite associations by manual literature curation
Measurement: association by literature curation

Genes (108):
- PLPP3 (phospholipid phosphatase 3)
- ARAF (A-Raf proto-oncogene, serine/threonine kinase)
- PLCB2 (phospholipase C beta 2)
- PLCH1 (phospholipase C eta 1)
- MOGAT2 (monoacylglycerol O-acyltransferase 2)
- PLCB1 (phospholipase C beta 1)
- CDS2 (CDP-diacylglycerol synthase 2)
- DGKD (diacylglycerol kinase delta)
- PNLIPRP2 (pancreatic lipase related protein 2 (gene/pseudogene))
- PRKCA (protein kinase C alpha)
- KSR2 (kinase suppressor of ras 2)
- PRKCB (protein kinase C beta)
- SGMS1 (sphingomyelin synthase 1)
- CDC42BPG (CDC42 binding protein kinase gamma)
- ROCK1 (Rho associated coiled-coil containing protein kinase 1)
- AGK (acylglycerol kinase)
- DGKI (diacylglycerol kinase iota)
- DGKQ (diacylglycerol kinase theta)
- DEF8 (differentially expressed in FDCP 8 homolog)
- TRPC3 (transient receptor potential cation channel subfamily C member 3)
- RAPGEF2 (Rap guanine nucleotide exchange factor 2)
- DGKB (diacylglycerol kinase beta)
- PLCB4 (phospholipase C beta 4)
- DGAT1 (diacylglycerol O-acyltransferase 1)
- MOGAT1 (monoacylglycerol O-acyltransferase 1)
- PRKCD (protein kinase C delta)
- PLEKHM1 (pleckstrin homology and RUN domain containing M1)
- KSR1 (kinase suppressor of ras 1)
- PLEKHM3 (pleckstrin homology domain containing M3)
- RASGRP2 (RAS guanyl releasing protein 2)
- DGKG (diacylglycerol kinase gamma)
- AWAT2 (acyl-CoA wax alcohol acyltransferase 2)
- PRKCH (protein kinase C eta)
- STAC3 (SH3 and cysteine rich domain 3)
- PRKCG (protein kinase C gamma)
- ARHGAP45 (Rho GTPase activating protein 45)
- PLCD4 (phospholipase C delta 4)
- SLC27A1 (solute carrier family 27 member 1)
- PLCZ1 (phospholipase C zeta 1)
- CIT (citron rho-interacting serine/threonine kinase)
- ARHGEF2 (Rho/Rac guanine nucleotide exchange factor 2)
- PRKCZ (protein kinase C zeta)
- PLPP1 (phospholipid phosphatase 1)
- CHPT1 (choline phosphotransferase 1)
- PNLIP (pancreatic lipase)
- PRKCQ (protein kinase C theta)
- CDC42BPB (CDC42 binding protein kinase beta)
- RASGRP4 (RAS guanyl releasing protein 4)
- PLCG2 (phospholipase C gamma 2)
- PCYT1A (phosphate cytidylyltransferase 1A, choline)
- VAV3 (vav guanine nucleotide exchange factor 3)
- PLCE1 (phospholipase C epsilon 1)
- PRKD2 (protein kinase D2)
- DGKA (diacylglycerol kinase alpha)
- CDIPT (CDP-diacylglycerol--inositol 3-phosphatidyltransferase)
- PLPP2 (phospholipid phosphatase 2)
- DAGLB (diacylglycerol lipase beta)
- PLCH2 (phospholipase C eta 2)
- AWAT1 (acyl-CoA wax alcohol acyltransferase 1)
- ARHGAP29 (Rho GTPase activating protein 29)
- ARHGEF28 (Rho guanine nucleotide exchange factor 28)
- PLCG1 (phospholipase C gamma 1)
- LIPG (lipase G, endothelial type)
- AKAP13 (A-kinase anchoring protein 13)
- PLCD1 (phospholipase C delta 1)
- MOGAT3 (monoacylglycerol O-acyltransferase 3)
- CDS1 (CDP-diacylglycerol synthase 1)
- PNPLA3 (patatin like domain 3, 1-acylglycerol-3-phosphate O-acyltransferase)
- LPL (lipoprotein lipase)
- LIPC (lipase C, hepatic type)
- UNC13C (unc-13 homolog C)
- UNC13B (unc-13 homolog B)
- CEL (carboxyl ester lipase)
- DGAT2L6 (diacylglycerol O-acyltransferase 2 like 6)
- CDC42BPA (CDC42 binding protein kinase alpha)
- PNPLA2 (patatin like domain 2, triacylglycerol lipase)
- TNS2 (tensin 2)
- RAF1 (Raf-1 proto-oncogene, serine/threonine kinase)
- RASSF1 (Ras association domain family member 1)
- LIPF (lipase F, gastric type)
- MYO9B (myosin IXB)
- PNLIPRP1 (pancreatic lipase related protein 1)
- RASGRP1 (RAS guanyl releasing protein 1)
- ROCK2 (Rho associated coiled-coil containing protein kinase 2)
- DGKK (diacylglycerol kinase kappa)
- PLCB3 (phospholipase C beta 3)
- PGS1 (phosphatidylglycerophosphate synthase 1)
- DAGLA (diacylglycerol lipase alpha)
- GAL3ST1 (galactose-3-O-sulfotransferase 1)
- PITPNM1 (phosphatidylinositol transfer protein membrane associated 1)
- TRPC7 (transient receptor potential cation channel subfamily C member 7)
- SGMS2 (sphingomyelin synthase 2)
- PRKD3 (protein kinase D3)
- DGAT2 (diacylglycerol O-acyltransferase 2)
- PNPLA4 (patatin like domain 4, phospholipase and triacylglycerol lipase)
- PNLIPRP3 (pancreatic lipase related protein 3)
- PLCD3 (phospholipase C delta 3)
- DGKE (diacylglycerol kinase epsilon)
- UNC13A (unc-13 homolog A)
- VAV2 (vav guanine nucleotide exchange factor 2)
- GMIP (GEM interacting protein)
- BRAF (B-Raf proto-oncogene, serine/threonine kinase)
- LIPE (lipase E, hormone sensitive type)
- PRKD1 (protein kinase D1)
- TRPC6 (transient receptor potential cation channel subfamily C member 6)
- PRKCI (protein kinase C iota)
- DGKH (diacylglycerol kinase eta)
- PRKCE (protein kinase C epsilon)

Link: http://www.hmdb.ca/metabolites/HMDB56085
